# PODOFILOX

Organism: Homo sapiens
Source: Harmonizome dataset DGIdb Drug Targets 2026
Set type: drug
Association: protein-drug associations by data aggregation and curation
Measurement: association by data aggregation

Genes (23):
TUBA3D, NR0B1, IGF1R, TUBA1C, TUBB2B, TUBA3E, TUBA3C, TUBB4A, TUBA4A, TUBA1B, TUBB3, TUBB6, TUBB8, TUBB4B, TUBA1A, TUBB2A, TUBB1, TUBB, TOP2A, PAX8, GMNN, CYP3A4, AR

Link: https://dgidb.org/results?searchType=drug&searchTerms=PODOFILOX
